# Mesenchymal cell, Colon epithelium

Organism: Homo sapiens
Source: CellMarker 2.0
Tissue: Colon epithelium
Condition: normal

Marker genes (1):
- PDGFRA (platelet derived growth factor receptor alpha): experiment (PMID 32321913)

Cell Ontology: CL:0008019
Papers: Lgr5+ telocytes are a signaling source at the intestinal villus tip. Nature communications 2020 (PMID 32321913)
